miR-655-3p (seed UAAUACA)
Homo sapiens, TargetScanHuman 8.0

Members: hsa-miR-374c-5p AUAAUACAACCUGCUAAGUGCU; hsa-miR-655-3p AUAAUACAUGGUUAACCUCUUU

Method: default predictions from seed matches in 3' UTRs; a lower score predicts stronger repression

Cumulative weighted context++ score -0.4 or lower (37):
CANX, SCOC, UBN2, MITF, SRSF7, EPB41L2, NOA1, EIF1B, HORMAD1, CORT, VKORC1L1, C11orf58, CLCF1, PTTG1, ATP5MC2, GPR162, GMFB, PRDX3, PPBP, SINHCAF, CFAP418, KCNJ13, CNR1, KHDRBS2, DCTN6,
IFNW1, RRP9, CBFB, RASSF8, SRSF5, RGS1, SUSD5, SNRNP40, ING2, CGGBP1, RILPL2, CAMTA1

Score from -0.4 to -0.2 (177):
ABCC10, ACLY, ADAM10, ADM, AGFG1, AKIRIN2, AQP11, ARID2, ARID4B, ASCL1, ATAD5, ATG12, ATL2, BRAT1, C2orf69, C2orf76, C3orf80, CACUL1, CADM2, CALM1, CCDC138, CCDC140, CCDC85A, CCNE2, CCNK,
CCNYL1, CDC42, CDKN2AIP, CEBPB, CEP135, CERS6, CHIC2, CHN2, CHST2, CHUK, CKLF, COA8, CPEB3, CRK, CRKL, CXCR4, DARS1, DGKH, DIRAS2, DR1, DSG3, EBF1, EFNA5, EIF2S2, ELOVL2,
FAM168B, FBXL3, FBXO30, FLJ20373, FLRT3, FZD4, GAS1, GAS2L3, GNAI3, GOLM2, GPBP1L1, GPC6, GTF2F2, HAO1, HES1, HGF, HIPK3, HOOK3, HSPE1-MOB4, INO80D, INO80E, IRX5, KBTBD7, KDELR2, KDM7A,
LMO4, LRCH2, LRRC32, LYSMD3, MAL2, MARCKS, MIB1, MLLT10, MOB4, MTDH, MTURN, MXD4, MYO9A, MYOT, NAB1, NBR1, NDFIP1, NFIA, NFYB, NHLRC2, NIPSNAP3B, NKRF, OCLN, OSBPL9, PACSIN3,
PATZ1, PBX3, PCDH19, PCLAF, PDGFA, PLPP3, PNRC1, POLR2M, POU4F2, PPP1CB, PRRX2, PTP4A1, PTPN1, PTX3, RAB29, RASA2, RBBP6, RCAN1, RGS7, RIC1, RNF11, RNF130, RNF152, RORA, RPL38,
RPTN, RWDD4, SAMD12, SCAI, SCAMP1, SELENOK, SENP6, SESN1, SESTD1, SFSWAP, SIAH1, SIRAL1, SLC14A1, SLC25A12, SLC35F5, SNAI2, SNAPC1, SOCS2, SPRY1, STK32A, SYDE2, TAF13, TAOK1, TCF7L2, TLE4,
TMEM200C, TMEM65, TNPO1, TOB1, TOB2, TRIM62, TSPAN7, TVP23B, UBA6, UBE2E2, UBE2E3, UBE2K, UBL3, UCHL3, USP43, VEGFA, VEGFC, VHL, WLS, YIPF5, YWHAQ, ZCCHC24, ZEB1, ZFX, ZMYND8,
ZNF22, ZRANB2

Score weaker than -0.2, or not scored (636):
PPTC7, EYA4, NTN1, RELCH, SLIT2, SPAG7, WASF2, GAS7, GFRA2, TENM3, B3GALT2, ETV1, C18orf32, HCN1, BCL2, ST3GAL3, ELK3, TRIM45, ZBTB16, TBC1D9, ATXN3, ATAD2, GOPC, RAB5B, PIANP,
CSMD1, SAMD8, MBTD1, GSPT1, SOAT1, ZBTB7C, RYBP, CPM, ATMIN, KCTD21, MYO10, TCF4, MEF2A, PDGFRA, MEIS1, DRGX, SLC33A1, TNFSF15, QTMAN, PCDHA8, LPP, RBPMS, CHURC1-FNTB, ZC3H4, ADGRL3,
FZD5, BMPR2, TRPM3, HOXB3, INHBB, DSC1, DUSP19, PELI2, SEC63, ZNF618, TSHZ2, TRAPPC10, PCDHA6, TRIB2, NCOA2, RFX6, PPP4R3B, INSIG2, UBIAD1, PCDH7, SYT4, EIF3J, GTPBP10, SMAD5, MARCHF6,
LCOR, DNAJB9, CPEB2, SPPL3, CTDSPL2, GCC2, ADGRL2, PCDHA10, CYFIP2, ECE1, PMEPA1, HDAC9, JAKMIP2, ADCY5, LIMK1, VAPA, ETF1, SNX1, AHCYL2, DPYSL5, MED13, PIKFYVE, XIAP, GARRE1, PAQR3,
UBAP1, EPHA4, ATP2A2, AFF3, CLSTN2, GABPA, DCAF10, RNF111, ANKRD13C, CHMP2B, FAS, PIK3C2A, TET3, JADE2, BCLAF3, FOXR2, MGAT2, IER5, PCDHA1, METTL8, EIF4E, AQP4, ANKS1B, GTF2H1, PRKD1,
NF1, SCEL, SP8, PABPN1, TTC39C, CDK14, NR2C2, EN2, RBM24, DLD, RFX3, TMEM64, HSPA13, SOX1, SUN2, MAP3K9, CDH2, KSR1, RLIM, CASKIN1, OPA1, ESRP1, RANBP9, PRRC2C, RAB3GAP2,
DERL2, FOXO1, CA5B, MEX3A, ZNF292, GREM1, MSI2, DMRTA2, CD47, TECPR2, EPB41L5, N4BP2, NSD2, IPO5, NAA15, IL1RAPL1, PCDHA11, PALM2AKAP2, TULP4, TRANK1, SFPQ, RNF44, RBM33, ADD1, CHL1,
TAFA2, ZNF503, STIM2, PTPN11, PRKAA2, SNRK, ZNF512B, LRRC8A, WBP4, SH3PXD2A, PHACTR2, LARP1, HEPACAM, RTN3, TXNDC5, PCDHA4, THAP1, KTN1, DENND6B, RPL17-C18orf32, STRN3, ZFAND5, CDC73, ABHD4, ANKHD1,
UNC5D, GPATCH2L, TSN, RAB13, TBC1D12, DDIT4, AQR, ADNP, TIMP2, INHBA, MCTS1, DDR2, PCDH11Y, PPM1A, FAM161A, TMX3, MSL2, PCDHA13, CHD2, AFG3L2, NECTIN3, C15orf61, BRD4, TCAF1, AC026310.1,
LARP4B, COL5A3, PIK3R1, KLHL24, MATR3, FNIP2, CAPZA2, TRAF3IP2, GSK3B, ABI2, RBM27, MYLK4, KCTD1, FNTB, DPF1, CNBP, DCLK1, TLK2, PCDHA9, SLC5A3, GPRIN3, MACF1, TRIM24, PPP6C, CAND1,
HEG1, VSNL1, MAP4K2, CMTM4, RABGAP1L, APP, CBX5, MAPK1IP1L, RFX4, PCDH11X, FNIP1, YWHAZ, PDE3B, CREBBP, VTA1, TOR1AIP2, PCDHA2, ABHD13, NR3C2, SEZ6, RAD51, CDK19, ZDHHC2, RDH10, STK17B,
SCARB2, NKAIN2, DDHD1, HK1, BRS3, QSER1, SOCS7, COG3, GREB1L, TM9SF3, HRK, NEDD4, SRSF12, MARCHF4, AC012215.1, STOX2, NCKAP1, MMP16, DCBLD2, SRI, SLC6A1, PITPNC1, ZNF207, ADD3, AP2A1,
MICALL1, ARSB, GRM3, RPRD1A, KLF7, REEP1, CEBPA, RAP2C, ANKRD28, PDE4A, HAPLN1, PCDHAC2, DMD, RPS6KA3, TENM1, DACH1, HECA, MPRIP, SETD1B, ETV5, RGS7BP, AFF4, KBTBD6, CGRRF1, FBXL16,
CAMLG, CCDC93, IMPACT, HAPSTR1, DOCK9, TGFB2, CACNA1C, PPDPFL, PAPOLA, RUNX1T1, FERMT2, IVD, TRPS1, POU4F1, PPP1R12A, TLN1, ZDHHC20, LRP1B, SLC30A5, TCF3, WNK1, GAB1, MAP3K21, ARPP19, MBD5,
GRIN2A, NR2F2, CDK17, RAI1, ZNF281, CAPRIN2, LRATD1, GTF2E1, RAB2A, KCMF1, MAFB, PCDHA7, BPTF, TRAPPC8, ASXL2, NUP37, VEZF1, MAP2K4, JMY, VTCN1, WEE1, FOXF1, PRPF38B, FRMD4A, TADA2B,
HPSE2, BTG1, NDRG1, SMARCE1, CTBP2, UBE2J1, AHRR, AGO2, POU3F3, CBR4, CDYL2, DMWD, PDE7A, CRNKL1, SPIRE1, SPPL2A, TP73, LSAMP, SRF, MEMO1, NUMBL, BTAF1, PCDHA12, FNDC3B, ZNF827,
DENND5B, CECR2, ZNRF1, CLIC4, PTPRS, BCL2L2, ZNF436, SERPINC1, PNN, ARHGEF17, MAGT1, RNF13, PIK3CA, APC, PSIP1, SHOX2, CREBL2, IKZF2, KDM5A, PRPF4, ASH1L, PCDHAC1, CHKA, PCYOX1, SETD9,
TBL1XR1, EIF3A, HMGCR, SATB1, NCBP3, ZNF236, EPM2AIP1, PLXNA2, PEG10, SERTAD2, ARL4D, TRPM7, USP46, ATP13A3, ESYT2, TTBK2, SLITRK3, XYLT1, TPRG1, ROR1, EPB41, TMEM263, EHF, OPTN, GM2A,
FGD6, TSC22D1, SPECC1L, SH3GL1, USP30, AP5M1, TMEM67, TANC1, NCOA3, NDFIP2, ATXN1, GPR50, CILK1, ST8SIA2, ARID3A, YIPF4, HECW2, SEC62, BAZ2B, BACE1, ZDHHC9, CBL, TBX2, HSPH1, SETD7,
IDE, ZBED3, AFAP1L2, TRIM71, BCL6, SOX4, ANO1, TRIM33, SC5D, MAGI2, ELOVL6, MFN1, PPIG, ZC3H7B, CAPZA1, SBNO1, WWP1, RBFOX2, NCOA1, ATXN1L, MDFIC, CELF2, TMEM38B, RDX, SKP1,
SETD2, PDIK1L, RAB4A, NFYA, RBPJ, CSRNP3, BHLHE22, HIP1, GRIA1, USF3, SEMA3A, DIP2C, SLC30A1, GSG1L, ABCC9, GPD2, DDX3X, ARAP2, KIF11, UBE2W, FEZ2, PPARGC1B, YAF2, PTPN14, RSBN1,
SV2B, PRICKLE2, CEP41, SASS6, DNAJB14, NFIB, PLCXD3, NIPBL, MID1, CAMK2N1, RAB10, MR1, TMEM94, CTDSP2, DYM, GDAP2, NUCKS1, DYRK1A, CCNY, FRAS1, FAM216A, SENP5, SEMA5A, EXOC5, ZNF423,
ELK4, STYX, PCDHA5, TRIM67, ING1, KLF3, HCFC1, APBB2, KCNJ3, MOB3B, SKI, SATB2, STK38L, TP53INP1, SHC1, ARL3, WASF3, PCDHA3, ANXA4, KPNA6, SS18L1, FOXC1, ATG14, SHANK2, THAP2,
AHDC1, YTHDF3, IRS1, RNF114, CCNB1IP1, AKT3, ADGRA2, A1CF, KLF10, PTPDC1, ERRFI1, MLLT3, SRPK2, HEY2, NOVA2, FLI1, RSF1, ANK2, SPG11, SMARCA1, TGFBR2, SSX2IP, USP47, IREB2, ZMYND11,
SESN3, DPY19L1, DCAF5, TUT4, SPRED1, MAP4, POP1, TLCD5, PAX6, RFT1, RAB1A, STRN, SYAP1, ABCE1, MRPS25, ZNF521, ZC3H11A, PTBP1, PTPRG, AGPAT3, LMOD2, POU2F1, DMRTA1, WIPF1, DENND4A,
STK38, PROX1, TNRC6B, RANBP2, SLC39A14, SNX29, PHLPP2, WRN, SP3, CCDC171, MTSS2
